positive regulation of interleukin-12 production
Sus scrofa, Gene Ontology annotations

Any process that activates or increases the frequency, rate, or extent of interleukin-12 production.

Identifier: GO:0032735
Synonyms: positive regulation of IL-12 production; up regulation of interleukin-12 production; up-regulation of interleukin-12 production; upregulation of interleukin-12 production
Parent terms: is a positive regulation of cytokine production; is a regulation of interleukin-12 production
Regulates: positively regulates interleukin-12 production
Aspect: biological process
Evidence codes: IEA electronic annotation; ISS sequence or structural similarity

Genes annotated directly (2):
- LTB (lymphotoxin beta): involved in, IEA; ISS
- LEP (leptin): involved in, ISS; IEA

Genes annotated directly: involved in, IEA (18):
- AGER (advanced glycosylation end-product specific receptor)
- CLEC7A (C-type lectin domain containing 7A)
- HSPD1 (heat shock protein family D (Hsp60) member 1)
- IFNG (interferon gamma)
- IL12B (interleukin 12B)
- IL23A (interleukin 23 subunit alpha)
- IL23R (interleukin 23 receptor)
- IRF5 (interferon regulatory factor 5)
- ISL1 (ISL LIM homeobox 1)
- LAPTM5 (lysosomal protein transmembrane 5)
- MAPK14 (mitogen-activated protein kinase 14)
- MDK (midkine)
- PLCG2 (phospholipase C gamma 2)
- SCIMP (SLP adaptor and CSK interacting membrane protein)
- SYK (spleen associated tyrosine kinase)
- TLR3 (toll like receptor 3)
- TLR4 (toll like receptor 4)
- TLR9 (toll like receptor 9)
